MYT1L (myelin transcription factor 1 like)
Homo sapiens, ChEA3 tissue library, upper GI

Content: genes co-expressed with the factor in samples of this tissue

Co-expressed genes (300):
NSG1, ELAVL4, GAP43, ELAVL3, INA, TUBB3, TUBA1A, MAP1B, TUBB2B, UCHL1, SCN3B, NELL2, PRPH, CALM2, BEX1, PCSK1N, STMN2, DPYSL2, DPYSL5, STMN4, CAMTA1, RAMP1, DPYSL3, ANK2, PKIA,
APLP1, BASP1, CELF4, C14orf132, HRK, MAP2, SRRM3, GNG3, MLLT11, CRMP1, RTN1, MYT1, RUNDC3B, TUBB2A, FIMP1, KCNQ5, JAKMIP1, BEX2, TMEM59L, SLC5A7, KIF1A, GPR19, DCX, ATCAY, AKAP6,
PHOX2A, NOL4, PGM2L1, CADM1, STMN1, MAPT, DRC5, HAND2, RPSAP40, KIF3C, CLASP2, NOL4L, VSTM2L, RAB6B, BRSK2, NCAM2, CTNNA2, KCTD16, FBP1, ARHGDIG, SCN3A, CNTNAP2, MARCKSL1, PPP2R2B, OLFM1,
ATP6V1G2, SH3GL2, RUFY3, EPHA5, GNAZ, SCG5, MORN4, NNAT, LHFPL4, C2orf80, DNAJC6, DIRAS2, PRR36, CA10, ATP5F1E, ATP1A3, PNLIPRP1, PHF21B, PHOX2B, RNASEK-C17orf49, CELF3, KIF21A, CHGB, BCORP1, PAK5,
SEPTIN3, CHRNA3, TCEAL2, MAP7D2, TSPAN7, SCX, AUH, SYT11, MORF4L1, APBA1, TUBB4A, SYT5, ATP2B3, TAGLN3, STXBP1, ARMCX1, NICOL1, SYT4, GPR27, KRT40, TRIM36, RP11-677N16.1, MAPK8IP2, KIF5A, SCG3,
NRXN2, SRCIN1, RP11-119H12.1, RAB9B, SEZ6L, SGIP1, TRIM27, PCLO, CAMK2N1, HOXD3, ERC2, NCOA7, FBLL1, L1CAM, PAFAH1B3, SH2D7, NKAIN1, NUDT14, SCG2, TAAR3P, NPM1P2, GOLGA7B, GRIA2, GNAO1, CELF5,
DLX2, SEZ6L2, ZFR2, CCL25, RP11-108B14.4, ASCL1, MPPED2, RPS7P6, SEMA3E, DYNC1I2, TMOD2, NAP1L5, FXYD7, C18orf32, KIFAP3, RP11-1348G14.7, SCAMP5, NREP, MMACHC, PIGPP2, APC2, EDDM3A, SEPTIN6, NANOS3, RP11-474C8.5,
FAM27E2, THAP12P6, TMEM178B, LINC03043, GAL, ZEB1, PACSIN1, MTNR1A, CTC-281F24.2, MTND5P5, TCAF1, RP11-289I10.2, KSR2, HMX2, DUSP26, FGF17, WNK3, ENO2, COX5A, DSCAM, ETF1P1, CFAP141, CCDC82, DRAXIN, EIF3CL,
TMEM255A, MAP6, RNF182, SLA2, BEX5, DLX5, CEP15, RET, BOLA2, MAPRE2, IL3, DENND5B, XXBAC-BPG32J3.22, CHRNA7, NCAM1, TMEM255B, RAB3A, TRIM67, RP1-161N10.1, HEBP2, NATP, BEX3, RP1-130L23.1, KIAA0408, RBMS3,
ASIC2, CABCOCO1, CTD-2623N2.3, JAKMIP2, TMEM196, NKX2-4, DLGAP2, PCDHA13, SLC12A5, NOS1, UQCR11, MYH16, JPT1, FRG1KP, HRH3, RPL12P34, TRIM51, CALM1, KIF3A, SKP1, RP1-179P9.3, VIP, HAGH, OR5AO1P, FAM50A,
LENG9, TAC1, ABHD17AP5, PCDHA10, ATL1, ANKRD26P2, UBE2B, DYNC1I1, SYT1, FNBP1L, RP11-541M12.3, OCIAD2, AC018892.3, SHISA2, ACTR3BP3, CPLX2, RNF157, LIX1, DNAJB13, ANKRD24, PDC, CRABP1, SLC8A1, HPCAL4, PRR9,
RBM24, CHODL, SMIM10L2B, TCEAL5, LONRF2, SOBP, FAM217B, SLIT1, VAT1L, RP11-466H18.1, PRLHR, KRT26, CBLN1, FGF13, PRCD, TBX3, SYBU, SLC4A8, CRIP2, CADM2, DLG2, FIS1, LCNL1, ST13P11, LINGO2
